# 5'-3' RNA exonuclease activity

Organism: Candida tropicalis MYA-3404
Source: Gene Ontology annotations
Aspect: molecular function
Evidence codes: IEA electronic annotation

Catalysis of the sequential cleavage of mononucleotides from a free 5' terminus of an RNA molecule.

Genes annotated directly (2):
- KEM1 (chromatin-binding exonuclease): enables, IEA
- RAT1 (ssRNA exonuclease): enables, IEA

Identifier: GO:0004534
Synonyms: 5'-3' exoribonuclease activity
Parent terms: is a 5'-3' exonuclease activity; is a RNA exonuclease activity, producing 5'-phosphomonoesters
